Crus 1, granular layer
Mus musculus, Enrichr library Allen Brain Atlas

Set type: genes expressed above or below the brain average in a brain structure
Resource: http://www.brain-map.org/

Up-regulated or higher (301):
Smg1 Fkbp5 Slc22a4 Tmem234 Otog Lhx1 Arap1 Strn3 Ppp6r2 Kcnc1 Aff1 Phf8 Atp2b3 Rnf43 St8sia2 Atp2a3 Slc9a5 Tmem145 Galnt13 Adgrf2 Msr1 Bcar1 B3galnt2 Ski B3gnt5
Tpst2 Kndc1 Htr1b Lalba Zfp36l1 Grid2 Exph5 C8ORF76 C11ORF94 Fgf7 Creg1 Phactr3 Plxdc1 Rgs3 Antxrl Hnf1a Rasal3 Dusp10 Pcdhgc3 Nipal4 Stx1b Cdc42ep4 Arhgap31 Pim1 Sybu
Wiz KIAA0247 Rundc3b Hk2 Prex2 Phc2 Dao Slc16a11 Pspc1 Foxa2 Hbegf Max Celsr1 C3ORF58 Pcgf2 Il16 Pla2g2f Tmem174 Atn1 Casq2 Prag1 Il2rb Zfp219 Cd248 Cherp
Elovl4 Khnyn Rpgrip1 Ptch1 Fabp2 Appl2 Grm4 Itpripl2 Pepd Unk Slc1a6 CCL3L3 LOC100507656 Dusp5 Als2 Ptchd3 Pkp3 Odf2 Opn3 Git2 Mpzl1 Tex261 Rgl3 Marchf4 Stap2
Acot2 Dnase1 Syne1 C1ORF21 Pax3 Or51b6 Ubox5 Cnksr3 Pogk Zp1 Stk17b Zic1 Pmm2 Gipc2 Tnc Mmp24 Myog Hepacam Zfp846 Prdm16 Vmac Timp4 Fshr Pcsk6 Ubn2
Selenom Cd37 Smc3 Card6 Snai1 Tjp2 Gprc5c Slc20a2 Gdf10 Acsbg1 Rcor2 Fam107b Polr3gl Dnm3 Tcof1 St3gal2 Trpc3 Ppp1r10 Kcnk10 Mybpc3 Glipr1l2 Astn2 A4gnt Mmp25 Tor3a
Prpf38b C15ORF27 Pla2g2e Hipk2 Rims2 Crtam Smarcd2 Vim Ptprb Lrrc32 Gfm2 Tas1r1 Ptpn21 Mfap5 Syvn1 Arl11 Nherf1 Gata5 Asph Gpr149 Fxn Fam107a Rps6kb2 Impdh1 Ptpn22
Nfe2 Ebf1 Grin2c Cd300a Cdc42bpa Zic2 Neurod1 Etv4 Cbln1 Or6k2 Coro2b Pde5a Tmem109 Reln Fam117a Atxn7l1 Tmem91 Ahr Tmc8 Lnx2 Pelp1 Rtel1 Gpr63 Cadm3 Ptprr
Zfp687 Ptprm Rbm20 Cdh15 Man2a2 Wscd2 Or51e1 Scnm1 Dpf3 Chd7 Nobox Nat8b-ps Paqr6 ISY1-RAB43 Dgkd Strc Nfatc4 Psen2 Cep76 Taf7l Inpp5b Asb2 Vwa5b1 Lgr6 Sec14l2
Btg1 Rgma Mpp7 Rps6ka1 Tmem177 Kcnt1 C21ORF91 Myod1 Sos1 Snrk Lgr4 Tmem154 Gpr21 Isx Lgi4 Nfia Col18a1 Pitpnm1 Cep295nl C15ORF41 Foxp4 Nbr1 Slc4a4 Adamts12 Specc1
Fnbp1 C9ORF131 Bdkrb1 Or1n2 Tbx10 Mtus1 Arhgap5 Erc1 Cbln3 Ptprz1 Lefty2 ZNF717 Gng13 Or2t1 Ttll5 Ablim1 Dap Tie1 Pcp2 Pcbp4 Chn2 Them4 Pin1 Dido1 Efhb
Srgap2 Iglon5 Ca4 Pax6 Slc9a3 Pycr1 Mnat1 Krt84 Slc35c1 Fosl1 Gabra6 Actl9 Patl1 Rdh11 Psd2 H4c16 Zfp82 Wnt3 Frs2 Pcdhga2 Ctdsp1 Kitl Gpr33 Zbtb46 Arhgap33
Mesp2

Down-regulated or lower (300):
Abcd1, Acrbp, Adck1, Agpat4, Akap11, Akt1, Alg5, Mak, Amotl1, Angel2, Angptl3, Ankrd24, Ap2m1, Apc, Hap1, Arf5, Arhgap4, Arl6ip1, Arvcf, Asphd2, Atp2b4, Atp5mf, Bcs1l, Bhlhb9, Blvra,
Bmpr2, Bpgm, Bscl2, Btrc, C12ORF50, C15ORF57, C3ORF67, Cacna2d1, Capn7, Carmil3, Caskin2, Cbln2, Ccdc124, Ccdc81, Cd200, Cdh8, Cdk4, Cdk9, Cdkn2c, Cela1, Cep170, Cer1, Chd5, Chga, Chrm3,
Chrna2, Chrna7, Chst1, Cmas, Cnn2, Col16a1, Col6a2, Copg2, Cops6, Cox19, Cox7a2l, Cpa4, Cpne6, Cpsf2, Crhbp, Crtac1, Csmd3, Csnk1e, Cstf2, Ctss, Cyp51, Ddhd1, Ddx39a, Dedd, Dennd1b,
Dkk3, Dnajc13, Dnajc24, Dpysl2, Dpysl5, Drc3, Dynll1, Eipr1, Elp3, Eml2, Enah, Erh, Erlin1, Evl, Fabp3, Fam171b, Fam50a, Fam98c, Fbxl2, Fbxo3, Fbxo32, Fcgr2b, Fcho1, Fcho2, Fdps,
Fech, Fig4, Frat1, Fstl5, Fto, Gabra3, Gabrb3, Gabrg3, Galns, Galntl6, Gan, Gfra1, Glra2, Gnb2, Gpc1, Grin3a, Gtpbp4, H2az1, Hdac3, Hk1, Hmgb4, Hs6st2, Hsd17b11, Hsf4, Ica1l,
Ids, Insyn2a, Ipo4, Irx3, Jam3, Kctd10, Kctd4, Kdm4b, Kif1a, Mpp1, Klhdc8a, L1cam, Lin7b, Lingo1, Lmna, Lrrc7, Lsm14a, Lta4h, Ly6h, Map6d1, Mapk11, Mapk8ip3, Marcksl1, Matk, Mc4r,
Med11, Meis2, Mest, Mmachc, Pfn2, Mycbp2, Nap1l2, Necab2, Neto1, Nme5, Nol12, Nol6, Nop56, Nrp2, Nrsn1, Nsun2, Nt5dc1, Ntpcr, Nxf1, Nxph1, Olfm2, Oprl1, Oscp1, Pafah1b2, Pam,
Pcdh11x, Pcyox1, Pdlim7, Pfdn5, Pgrmc1, Phka2, Pink1, Pla2g6, Plcl1, Pld3, Pnlip, Ppia, Ppm1e, Ppp1r16a, Ppp1r1a, Prkacb, Prmt1, Psma7, Rab27b, Rab3c, Ralyl, Ran, Rasa1, Rasgrf1, Reep5,
Resp18, Rgs17, Rgs2, Rgs4, Rhob, Rnd2, Rnf168, Snurf, Rnpep, Robo1, Rpl10, Rpl23, Rpl27a, Rpl5, Rpl6, Rpl7a, Rpl8, Rps11, Rps16, Rps19, Rps21, Rps23, Rps24, Rps28, Rps6,
Rps8, Scarb2, Sec61a2, Sem1, Sema3c, Senp7, Sez6l2, Sgsm1, Shoc2, Slc17a6, Slc1a1, Slc22a17, Slc25a11, Slc25a12, Slc6a7, Slc7a4, Slit2, Smurf1, Snapc1, Snca, Sntg1, Sod1, Srp72, Ssbp4, Stard3nl,
Stard4, Stau2, Stmn1, Stx16, Stxbp6, Swi5, Syngr3, Tbc1d14, Tcea2, Tceal6, Tceal9, Tdrd7, Tfcp2, Tfpi, Thap4, Tmem179, Tmem183a, Tppp, Tra2b, Trerf1, Trex1, Tro, Trp53bp1, Tsen34, Tsn,
Tsr2, Ttc3, Ttc7, Txndc5, Uchl1, Ugdh, Uqcrc1, Usp11, Vcp, Vps54, Vsnl1, Vstm2b, Vwa5b2, Wdr35, Wdr47, Wdr6, Ylpm1, Zbtb1, Zcchc12, Zdbf2, Zdhhc20, ZNF483, ZNF773, Znrd2, Zswim6
